GO term: eukaryotic 43S preinitiation complex
Species: Sus scrofa
Database: Gene Ontology annotations
Description: A protein complex composed of the 40S ribosomal subunit plus eIF1, eIF1A, eIF3, eIF5, and eIF2-GTP-bound methionyl-initiator methionine tRNA.
Identifier: GO:0016282
Synonyms: eukaryotic 43S pre-initiation complex
Parent terms: is a cytosolic translation preinitiation complex
Aspect: cellular component
Evidence codes: IBA biological aspect of ancestor; IEA electronic annotation

Genes annotated directly (3):
- EIF3H (eukaryotic translation initiation factor 3 subunit H): part of, IBA; IEA
- EIF1 (eukaryotic translation initiation factor 1): part of, IBA; IEA
- EIF1B (eukaryotic translation initiation factor 1B): part of, IBA

Genes annotated directly: part of, IEA (12):
EIF3A, EIF3K, EIF3C, EIF3M, EIF3I, EIF3J, EIF3F, EIF3G, LOC102161719, EIF3L, EIF3D, EIF3E
